Disease: Kahrizi syndrome
Species: Mus musculus
Database: Alliance of Genome Resources disease annotations
Description: A syndrome that is characterized by mental retardation, cataracts, coloboma, kyphosis, and coarse facial features and has material basis in mutation in the SRD5A3 gene.
Identifier: DOID:0050807
Synonyms: intellectual disability-cataract-coloboma-kyphosis syndrome; intellectual disability, Kahrizi type; KHRZ; mental retardation, cataract, coloboma, and kyphosis, autosomal recessive
Parent terms: is a autosomal recessive disease; is a intellectual disability; is a coloboma; is a syndrome; is a kyphosis; is a cataract; is a Facies
Evidence codes: IEA electronic annotation

Associated genes (1):
- Srd5a3 (steroid 5 alpha-reductase 3): implicated via orthology, IEA based on SRD5A3 (Hsa)
